Organism: Homo sapiens
Source: Gene Ontology annotations
Aspect: biological process
Evidence codes: IBA biological aspect of ancestor; IEA electronic annotation; IMP mutant phenotype; ISS sequence or structural similarity

Genes annotated directly (4):
- ACE (angiotensin I converting enzyme): involved in, IBA
- AVP (arginine vasopressin): involved in, IBA; IEA
- ENG (endoglin): involved in, IMP PMID:18974388
- SPX (spexin hormone): involved in, ISS

Genes annotated directly: involved in, IEA (7):
- PTPN1 (protein tyrosine phosphatase non-receptor type 1)
- AVPR1A (arginine vasopressin receptor 1A)
- ADORA1 (adenosine A1 receptor)
- NMU (neuromedin U)
- AVPR2 (arginine vasopressin receptor 2)
- RARRES2 (retinoic acid receptor responder 2)
- NR2F2 (nuclear receptor subfamily 2 group F member 2)

Further genes annotated to more specific terms (3):
- CYBA (cytochrome b-245 alpha chain)
- CYP11B2 (cytochrome P450 family 11 subfamily B member 2)
- HSD11B2 (hydroxysteroid 11-beta dehydrogenase 2)

GO term: positive regulation of systemic arterial blood pressure
The process that increases the force with which blood travels through the systemic arterial circulatory system.
Identifier: GO:0003084
Parent terms: is a positive regulation of blood pressure; part of regulation of systemic arterial blood pressure
Child terms with annotated genes: regulation of blood volume by renal aldosterone (2); negative regulation of renal output by angiotensin (1)
